GO term: response to gravity
Species: Drosophila melanogaster
Database: Gene Ontology annotations
Description: Any process that results in a change in state or activity of a cell or an organism (in terms of movement, secretion, enzyme production, gene expression, etc.) as a result of a gravitational stimulus.
Identifier: GO:0009629
Synonyms: response to gravitational stimulus
Parent terms: is a response to abiotic stimulus
Child terms with annotated genes: gravitaxis (27)
Aspect: biological process
Evidence codes: IMP mutant phenotype

Genes annotated directly (1):
- shep (alan shepard): involved in, IMP PMID:16594976

Further genes annotated to more specific terms (26):
br CCDC151 CG10543 CG32100 CG34353 CG3857 CG6330 Cka Clic cry dlg1 esg Hipk iav l(3)L1231 lov nan nmo Nup205 pain Pdf Pdfr Pen pyx w
yuri
